Organism: Arabidopsis thaliana
Source: Gene Ontology annotations
Aspect: biological process
Evidence codes: IBA biological aspect of ancestor

Genes annotated directly: involved in, IBA (7):
- AT2G28620 (P-loop containing nucleoside triphosphate hydrolases superfamily protein)
- AT2G36200 (P-loop containing nucleoside triphosphate hydrolases superfamily protein)
- AT2G37420 (ATP binding microtubule motor family protein)
- AT3G45850 (P-loop containing nucleoside triphosphate hydrolases superfamily protein)
- AT5G60930 (P-loop containing nucleoside triphosphate hydrolases superfamily protein)
- FRA1 (P-loop containing nucleoside triphosphate hydrolases superfamily protein)
- KICP-02 (ATP binding microtubule motor family protein)

GO term: spindle elongation
The cell cycle process in which the distance is lengthened between poles of the spindle.
Identifier: GO:0051231
Parent terms: is a microtubule-based process; is a cell cycle process; part of spindle organization; part of nuclear chromosome segregation
